Organism: Candida dubliniensis CD36
Source: Gene Ontology annotations
Aspect: biological process
Evidence codes: IEA electronic annotation

Genes annotated directly (2):
- SCS7 (fatty acid alpha-hydroxylase): acts upstream of or within, IEA
- SUR2 (sphingosine hydroxylase): acts upstream of or within, IEA

GO term: mannosyl-inositol phosphorylceramide metabolic process
The chemical reactions and pathways involving mannosyl-inositol phosphorylceramide, any lipid with a phosphodiester bridge between an inositol residue and the ceramide group which contains a phosphoryl (-P(O)=) groups and a mannose derivative.
Identifier: GO:0006675
Synonyms: mannose inositol phosphoceramide metabolic process; mannose inositol phosphoceramide metabolism; mannose-inositol-P-ceramide (MIPC) metabolic process; mannose-inositol-P-ceramide (MIPC) metabolism; mannosyl-inositol-phosphorylceramide metabolism; MIPC metabolic process
Parent terms: is a inositol phosphoceramide metabolic process; is a glycosphingolipid metabolic process
